Organism: Homo sapiens
Source: Rat Genome Database disease ontology annotations
Evidence codes: IAGP association of genotype and phenotype

Genes annotated directly (1):
- PLCZ1 (phospholipase C zeta 1): IAGP from OMIM

Disease: spermatogenic failure 17
A spermatogenic failure that is characterized by autosomal recessive inheritance of oocyte activation failure following intracytoplasmic sperm injection that has material basis in mutation in the PLCZ1 gene on chromosome 12p12.
Identifier: DOID:0070174
Synonyms: male infertility due to oocyte activation failure; PLCZ1-RELATED CONDITION; SPGF17
Parent terms: is a autosomal recessive disease; is a spermatogenic failure
